# mhc

Organism: Homo sapiens
Source: Harmonizome dataset GeneRIF Biological Term Annotations
Set type: biological term
Association: gene-biological term associations from literature-supported statements describing functions of genes
Measurement: association by literature curation

Genes (179):
ADAM10, ADRB1, APLP2, ATF1, ATP9B, B2M, BAK1, CALR, CANX, CD151, CD1D, CD244, CD4, CD40LG, CD55, CD63, CD74, CD80, CD8A, CD99, CFTR, CIITA, CREB1, CREBBP, CTAG1B,
CTSL, CTSS, CXCR4, DAPP1, DERL1, DES, DMD, ERAP1, ERAP2, ERBB2, EZH2, F8, FADD, FAS, FCGR2A, FCGRT, FCRL6, FOXF1, GFAP, HCK, HFE, HIF1A, HLA-A, HLA-B, HLA-C,
HLA-DMA, HLA-DPB1, HLA-DQA1, HLA-DQB1, HLA-DRA, HLA-DRB1, HLA-DRB5, HLA-E, HLA-F, HLA-G, HMGB1, HSPA5, HSPD1, ICAM1, IDE, IDH1, IDO1, IFNA1, IFNB1, IFNG, IFNGR1, IL10, IL12B, IL15RA, IL18,
IL27, IL2RA, IL2RB, IL2RG, IL3, INHBA, INS, IRF4, IRF5, IRF8, ITGAL, JAK2, KIR2DL1, KIR2DS4, KIR3DL1, KLRK1, LAG3, LAMP2, LCE3D, LILRA2, LILRB1, LILRB2, LNPEP, LRP1, LTA,
MAPK7, MICA, MICB, MIR133A1, MIR9-1, MMP9, MR1, MT1A, MYCN, MYH1, MYH10, MYH2, MYH7, MYLIP, NCOA1, NCR2, NELL1, NEWENTRY, NFKB1, NFYA, NLRC5, PCSK7, PDIA2, PDIA3, PECAM1,
PMEL, PML, PPARG, PRDM1, PRKG1, PSMB11, PSMB8, PSMB9, PSMC5, PSME1, PSME2, RFX5, RFXANK, RFXAP, RNF139, S100B, SELENOS, SLAMF1, SLAMF6, SLAMF7, SLC14A1, SMARCA4, SPI1, STAT1, SYVN1,
TAP1, TAP2, TAPBP, TAPBPL, TG, TGFB1, TIGIT, TLR2, TLR4, TLR9, TNF, TNFRSF13B, TNFSF4, TP53, TPP2, TRA, TRB, TSLP, UBE2J1, UBE2K, ULBP2, VCP, WT1, XBP1, XPO1,
ZFP36, ZFP57, ZXDA, ZXDC
